Organism: Homo sapiens
Source: Harmonizome dataset GeneRIF Biological Term Annotations
Set type: biological term
Association: gene-biological term associations from literature-supported statements describing functions of genes
Measurement: association by literature curation

Genes (52):
- ADIPOQ (adiponectin, C1Q and collagen domain containing)
- ADM (adrenomedullin)
- AGER (advanced glycosylation end-product specific receptor)
- APOA1 (apolipoprotein A1)
- APOA4 (apolipoprotein A4)
- APOE (apolipoprotein E)
- AQP2 (aquaporin 2)
- ATP5PF (ATP synthase peripheral stalk subunit F6)
- AVP (arginine vasopressin)
- B2M (beta-2-microglobulin)
- C4B (complement C4B (Chido/Rodgers blood group))
- CCN2 (cellular communication network factor 2)
- CGA (glycoprotein hormones, alpha polypeptide)
- CKM (creatine kinase, M-type)
- COL22A1 (collagen type XXII alpha 1 chain)
- CST3 (cystatin C)
- CYP2B6 (cytochrome P450 family 2 subfamily B member 6)
- CYP3A4 (cytochrome P450 family 3 subfamily A member 4)
- DAO (D-amino acid oxidase)
- DPP4 (dipeptidyl peptidase 4)
- EDN1 (endothelin 1)
- FABP1 (fatty acid binding protein 1)
- FGF23 (fibroblast growth factor 23)
- GABRR2 (gamma-aminobutyric acid type A receptor subunit rho2)
- GHRL (ghrelin and obestatin prepropeptide)
- GREM1 (gremlin 1, DAN family BMP antagonist)
- HMOX1 (heme oxygenase 1)
- HP (haptoglobin)
- KITLG (KIT ligand)
- LCN2 (lipocalin 2)
- MMP2 (matrix metallopeptidase 2)
- MS4A1 (membrane spanning 4-domains A1)
- MTHFR (methylenetetrahydrofolate reductase)
- MYH9 (myosin heavy chain 9)
- NOS1AP (nitric oxide synthase 1 adaptor protein)
- NPPA (natriuretic peptide A)
- NPPB (natriuretic peptide B)
- PAPPA (pappalysin 1)
- PARP1 (poly(ADP-ribose) polymerase 1)
- PTGDS (prostaglandin D2 synthase)
- RETN (resistin)
- S100B (S100 calcium binding protein B)
- SDC1 (syndecan 1)
- SERPINA12 (serpin family A member 12)
- SLC22A2 (solute carrier family 22 member 2)
- SYT1 (synaptotagmin 1)
- TIMP1 (TIMP metallopeptidase inhibitor 1)
- TNF (tumor necrosis factor)
- TNFRSF8 (TNF receptor superfamily member 8)
- VDR (vitamin D receptor)
- VEGFA (vascular endothelial growth factor A)
- VNN1 (vanin 1)

Gene set: creatinine
